triplex DNA binding
Bos taurus, Gene Ontology annotations

Binding to a DNA triple helix. The formation of triple helical DNA has been evoked in several cellular processes including transcription, replication, and recombination.

Identifier: GO:0045142
Parent terms: is a DNA binding
Aspect: molecular function
Evidence codes: IEA electronic annotation; ISS sequence or structural similarity

Genes annotated directly (1):
- DHX9 (DExH-box helicase 9): enables, IEA; ISS
